MHC protein binding
Homo sapiens, Gene Ontology annotations

Binding to a major histocompatibility complex molecule; a set of molecules displayed on cell surfaces that are responsible for lymphocyte recognition and antigen presentation.

Identifier: GO:0042287
Synonyms: major histocompatibility complex binding
Parent terms: is a signaling receptor binding
Child terms with annotated genes: MHC class Ib protein binding (8); MHC class I protein binding (17); MHC class II protein binding (6)
Aspect: molecular function
Evidence codes: IBA biological aspect of ancestor; IDA direct assay; IEA electronic annotation; NAS non-traceable author statement

Genes annotated directly (12):
- CLEC7A (C-type lectin domain containing 7A): enables, NAS PMID:11567029
- MARCHF1 (membrane associated ring-CH-type finger 1): enables, IDA PMID:18389477; IBA
- MARCHF8 (membrane associated ring-CH-type finger 8): enables, IBA
- TAP1 (transporter 1, ATP binding cassette subfamily B member): enables, IEA
- TAP2 (transporter 2, ATP binding cassette subfamily B member): enables, IEA
- TRAV19 (T cell receptor alpha variable 19): enables, NAS PMID:6440030
- TRAV29DV5 (T cell receptor alpha variable 29/delta variable 5): enables, NAS PMID:2426193
- TRAV8-4 (T cell receptor alpha variable 8-4): enables, NAS PMID:3873654
- TRBV12-3 (T cell receptor beta variable 12-3): enables, NAS PMID:6336315
- TRBV7-9 (T cell receptor beta variable 7-9): enables, NAS PMID:2426193
- TRGV3 (T cell receptor gamma variable 3): enables, NAS PMID:3458221
- TRGV9 (T cell receptor gamma variable 9): enables, NAS PMID:2969332

Further genes annotated to more specific terms (26):
- ATP5F1A (ATP synthase F1 subunit alpha)
- ATP5F1B (ATP synthase F1 subunit beta)
- CD244 (CD244 molecule)
- CD4 (CD4 molecule)
- CD74 (CD74 molecule)
- CD81 (CD81 molecule)
- CD8A (CD8 subunit alpha)
- CD8B (CD8 subunit beta)
- CD8B2 (CD8B family member 2)
- COL2A1 (collagen type II alpha 1 chain)
- CYRIB (CYFIP related Rac1 interactor B)
- DERL1 (derlin 1)
- FCRL6 (Fc receptor like 6)
- HLA-E (major histocompatibility complex, class I, E)
- KIR2DS4 (killer cell immunoglobulin like receptor, two Ig domains and short cytoplasmic tail 4 (gene/pseudogene))
- KIR3DL2 (killer cell immunoglobulin like receptor, three Ig domains and long cytoplasmic tail 2)
- KLRD1 (killer cell lectin like receptor D1)
- KLRK1 (killer cell lectin like receptor K1)
- LAG3 (lymphocyte activating 3)
- LILRB1 (leukocyte immunoglobulin like receptor B1)
- LILRB2 (leukocyte immunoglobulin like receptor B2)
- MFSD6 (major facilitator superfamily domain containing 6)
- TAPBP (TAP binding protein)
- TUBB (tubulin beta class I)
- TUBB4B (tubulin beta 4B class IVb)
- VCP (valosin containing protein)
